# abnormal dental pulp cavity morphology

Organism: Mus musculus
Source: Mouse Genome Informatics, Mammalian Phenotype annotations of single-gene genotypes

any structural anomaly of the central space (cavity) of a tooth that is bounded by dentin and contains the dental pulp; the portion of the cavity within the crown of the tooth is the pulp chamber; the portion within the root is the pulp canal or root canal

Genes whose perturbation gives this phenotype (6):
- Ssu2 (ssu-2 homolog): Ssu2<tm1.1Xmx>/Ssu2<+> PMID:27680507; Ssu2<tm1.1Xmx>/Ssu2<tm1.1Xmx> PMID:27680507
- Fam20c (FAM20C, golgi associated secretory pathway kinase): Fam20c<tm1Lex>/Fam20c<tm1Lex> PMID:22732358
- Dspp (dentin sialophosphoprotein): Dspp<tm1Kul>/Dspp<tm1Kul> PMID:12721295
- Col1a1 (collagen, type I, alpha 1): Col1a1<tm1.1Jcm>/Col1a1<+> PMID:10608859
- Dmp1 (dentin matrix protein 1): Dmp1<tm1Mis>/Dmp1<tm1Mis> PMID:14966118
- Map3k11 (mitogen-activated protein kinase kinase kinase 11): Map3k11<m1J>/Map3k11<m1J>

Further genes annotated to more specific terms (9):
Bcl11b Alpl Il1r1 Notum Irx1 Wnt10a Ctsl Tnn Cpne7

Identifier: MP:0002819
Synonyms: abnormal tooth pulp cavity morphology; dental pulp cavity abnormalities
Parent terms: is a abnormal tooth morphology
Child terms with annotated genes: abnormal dental pulp morphology (11)
